protein-RNA adaptor activity
Aspergillus nidulans FGSC A4, Gene Ontology annotations

The binding activity of a protein that brings together another protein and an RNA, permitting those molecules to function in a coordinated way.

Identifier: GO:0140517
Parent terms: is a protein-macromolecule adaptor activity
Child terms with annotated genes: C5-methylcytidine-containing RNA reader activity (1); protein-RNA sequence-specific adaptor activity (2); protein-tRNA adaptor activity (1); N6-methyladenosine-containing RNA reader activity (1)
Aspect: molecular function
Evidence codes: IBA biological aspect of ancestor; IEA electronic annotation

Genes annotated directly (2):
- ANIA_01340 (polyadenylate-binding protein): enables, IEA
- tif35 (translation initiation factor eIF3 core subunit g): enables, IBA

Further genes annotated to more specific terms (5):
ANIA_10537, ANIA_07450, ANIA_01351, ANIA_03034, ANIA_04889
